Organism: Saccharomyces cerevisiae S288C
Source: Saccharomyces Genome Database phenotype annotations

Genes whose perturbation gives this phenotype (1):
- SOD1 (superoxide dismutase SOD1): null, classical genetics PMID:21761455

Phenotype: oxidative stress resistance: decreased (sodium chlorite)
Parent terms: is a oxidative stress resistance: decreased
